cerebellum structural organization
Homo sapiens, Gene Ontology annotations

The process that contributes to the act of creating the structural organization of the cerebellum. This process pertains to the physical shaping of a rudimentary structure. The cerebellum is the portion of the brain in the back of the head between the cerebrum and the pons. The cerebellum controls balance for walking and standing, modulates the force and range of movement and is involved in the learning of motor skills.

Identifier: GO:0021589
Synonyms: cerebellum structural organisation
Parent terms: is a anatomical structure arrangement; part of hindbrain structural organization; part of cerebellum morphogenesis
Aspect: biological process
Evidence codes: IEA electronic annotation

Genes annotated directly (1):
- HSPA5 (heat shock protein family A (Hsp70) member 5): involved in, IEA
